Organism: Mus musculus
Source: Alliance of Genome Resources disease annotations
Evidence codes: IEA electronic annotation

Associated genes (5):
- Lhcgr (luteinizing hormone/choriogonadotropin receptor): marker via orthology, IEA based on LHCGR (Hsa)
- Cdkn1a (cyclin dependent kinase inhibitor 1A): marker via orthology, IEA based on CDKN1A (Hsa)
- Xpc (xeroderma pigmentosum, complementation group C): implicated via orthology, IEA based on XPC (Hsa)
- Trp53 (transformation related protein 53): marker via orthology, IEA based on TP53 (Hsa)
- Sgk1 (serum/glucocorticoid regulated kinase 1): marker via orthology, IEA based on SGK1 (Hsa)

Further genes annotated to more specific terms (3):
Bsg, Pole, Brca2

Disease: serous cystadenocarcinoma
A cystadenocarcinoma that derives from epithelial cells originating in glandular tissue forming serous lesions.
Identifier: DOID:3114
Synonyms: serous adenocarcinoma; serous carcinoma; serous cystadenocarcinomas; serous papillary cystadenocarcinoma ovary
Parent terms: is a cystadenocarcinoma
Child terms with annotated genes: ovary serous adenocarcinoma (2); endometrial serous adenocarcinoma (2)
